# autosomal recessive spinocerebellar ataxia 27

Organism: Xenopus tropicalis
Source: Alliance of Genome Resources disease annotations
Evidence codes: IEA electronic annotation

An autosomal recessive cerebellar ataxia characterized by adult onset of progressive gait difficulties and other cerebellar signs that has material basis in homozygous or compound heterozygous mutation in the GDAP2 gene on chromosome 1p12.

Associated genes (1):
- gdap2 (ganglioside induced differentiation associated protein 2): implicated via orthology, IEA based on GDAP2 (Hsa), Gdap2 (Dme)

Identifier: DOID:0111616
Synonyms: SCAR27
Parent terms: is a autosomal recessive cerebellar ataxia
